Organism: Rattus norvegicus
Source: Gene Ontology annotations
Aspect: molecular function
Evidence codes: EXP inferred from experiment; IDA direct assay; IEA electronic annotation; IMP mutant phenotype; ISO sequence orthology; NAS non-traceable author statement

Genes annotated directly (11):
- Kcna1 (potassium voltage-gated channel subfamily A member 1): enables, IDA PMID:8126562; IMP PMID:8126562; NAS PMID:8126562
- Kcna2 (potassium voltage-gated channel subfamily A member 2): enables, EXP (occurs in calyx of Held) PMID:12777451; EXP (occurs in glutamatergic synapse; occurs in brainstem) PMID:12777451; IDA (occurs in calyx of Held) PMID:12777451; IDA (occurs in glutamatergic synapse; occurs in brainstem) PMID:12777451
- Kcnc1 (potassium voltage-gated channel subfamily C member 1): enables, IDA PMID:10482766; IMP PMID:10482766; NAS PMID:10482766
- Kcnc2 (potassium voltage-gated channel subfamily C member 2): enables, IDA PMID:10482766; IMP PMID:10482766; NAS PMID:10482766
- Kcnc4 (potassium voltage-gated channel subfamily C member 4): enables, IDA PMID:12592408; IMP PMID:12592408; NAS PMID:12592408
- Kcnj3 (potassium inwardly-rectifying channel, subfamily J, member 3): enables, IDA PMID:7576657; IMP PMID:7576657; NAS PMID:7576657
- Kcnj8 (potassium inwardly-rectifying channel, subfamily J, member 8): enables, IEA; ISO
- Kcnmb4 (potassium calcium-activated channel subfamily M regulatory beta subunit 4): enables, IDA PMID:15111404; IMP PMID:15111404; NAS PMID:15111404
- Kcnq5 (potassium voltage-gated channel subfamily Q member 5): enables, EXP (occurs in calyx of Held) PMID:21666672; IDA (occurs in calyx of Held) PMID:21666672
- Scn10a (sodium voltage-gated channel alpha subunit 10): enables, IDA PMID:26187311; IMP PMID:26187311; NAS PMID:26187311
- Scn2a (sodium voltage-gated channel alpha subunit 2): enables, IDA PMID:25615535; IMP PMID:25615535; NAS PMID:25615535

Genes annotated directly: enables, ISO (6):
Kcna4 Kcnh1 Kcnj11 Kcnj6 Rimbp2 Scn1a

GO term: voltage-gated monoatomic ion channel activity involved in regulation of presynaptic membrane potential
Voltage-gated ion channel activity, occurring in the presynaptic membrane, involved in regulation of presynaptic membrane potential. This is a key step in synaptic transmission, following the arrival of an action potential at the synapse.
Identifier: GO:0099508
Synonyms: voltage gated ion channel activity involved in regulation of presynaptic membrane potential; voltage-dependent ion channel activity involved in regulation of pre-synaptic membrane potential; voltage-dependent ion channel activity involved in regulation of presynaptic membrane potential; voltage-gated ion channel activity involved in regulation of pre-synaptic membrane potential
Parent terms: is a voltage-gated monoatomic ion channel activity
